microRNA set: embryonic morphogenesis (GO:0048598)
Species: Mus musculus
Database: miEAA, GO Annotations indirect mature

microRNAs (71):
- mmu-miR-106b-5p
- mmu-miR-1a-3p
- mmu-miR-466a-5p
- mmu-miR-712-5p
- mmu-miR-666-5p
- mmu-miR-148a-3p
- mmu-miR-653-5p
- mmu-let-7b-5p
- mmu-miR-122-5p
- mmu-miR-362-3p
- mmu-miR-466k
- mmu-miR-466p-5p
- mmu-miR-684
- mmu-miR-26a-5p
- mmu-miR-200c-3p
- mmu-miR-802-5p
- mmu-miR-1198-5p
- mmu-miR-210-3p
- mmu-miR-92a-3p
- mmu-miR-297c-5p
- mmu-miR-126a-5p
- mmu-miR-3963
- mmu-miR-466i-3p
- mmu-miR-329-3p
- mmu-miR-466e-5p
- mmu-miR-615-5p
- mmu-miR-19b-3p
- mmu-miR-17-5p
- mmu-miR-9-5p
- mmu-miR-669a-3p
- mmu-miR-200b-3p
- mmu-miR-503-5p
- mmu-miR-669o-3p
- mmu-miR-324-3p
- mmu-miR-344e-3p
- mmu-miR-425-5p
- mmu-miR-410-3p
- mmu-miR-466i-5p
- mmu-miR-200a-3p
- mmu-miR-758-3p
- mmu-miR-466l-5p
- mmu-miR-136-5p
- mmu-miR-141-3p
- mmu-miR-669f-3p
- mmu-miR-1912-3p
- mmu-miR-34a-5p
- mmu-miR-1970
- mmu-miR-215-5p
- mmu-miR-582-5p
- mmu-miR-466d-5p
- mmu-miR-3473c
- mmu-miR-494-3p
- mmu-miR-297a-5p
- mmu-miR-687
- mmu-miR-1187
- mmu-miR-429-3p
- mmu-miR-301b-3p
- mmu-miR-181a-5p
- mmu-miR-20a-5p
- mmu-miR-599
- mmu-miR-15a-5p
- mmu-miR-297b-5p
- mmu-miR-27a-3p
- mmu-miR-511-3p
- mmu-miR-1264-3p
- mmu-miR-344d-3p
- mmu-miR-192-5p
- mmu-miR-669a-3-3p
- mmu-miR-183-5p
- mmu-miR-335-3p
- mmu-miR-338-5p
